HDAC1 (histone deacetylase 1) (part 3 of 8)
Homo sapiens, GTRD 20.06

Method: at least one ChIP-seq meta-cluster of the factor in the promoter, -1000 to +100 bp from the transcription start site

Bound genes, continued:
ENSG00000165121, ENSG00000166272, ENSG00000166848, ENSG00000167774, ENSG00000167807, ENSG00000168852, ENSG00000169093, ENSG00000169662, ENSG00000170089, ENSG00000170919, ENSG00000171570, ENSG00000172014, ENSG00000172974, ENSG00000173366, ENSG00000174495, ENSG00000174840, ENSG00000175170, ENSG00000175779, ENSG00000176124, ENSG00000176222, ENSG00000176659, ENSG00000176700, ENSG00000176752, ENSG00000176912, ENSG00000176933,
ENSG00000177337, ENSG00000177418, ENSG00000177738, ENSG00000177822, ENSG00000178636, ENSG00000178654, ENSG00000178882, ENSG00000179038, ENSG00000179082, ENSG00000179101, ENSG00000179141, ENSG00000179277, ENSG00000179362, ENSG00000180071, ENSG00000180385, ENSG00000180389, ENSG00000180803, ENSG00000181135, ENSG00000181222, ENSG00000181741, ENSG00000182057, ENSG00000182109, ENSG00000182621, ENSG00000182625, ENSG00000182814,
ENSG00000182912, ENSG00000183148, ENSG00000183308, ENSG00000184012, ENSG00000184220, ENSG00000184414, ENSG00000184523, ENSG00000185168, ENSG00000185641, ENSG00000185960, ENSG00000186047, ENSG00000186152, ENSG00000186184, ENSG00000186301, ENSG00000186369, ENSG00000186448, ENSG00000186493, ENSG00000186854, ENSG00000187103, ENSG00000187172, ENSG00000187988, ENSG00000188002, ENSG00000188185, ENSG00000188223, ENSG00000188280,
ENSG00000188365, ENSG00000188459, ENSG00000188707, ENSG00000196096, ENSG00000196295, ENSG00000196605, ENSG00000196741, ENSG00000196826, ENSG00000196951, ENSG00000197099, ENSG00000197182, ENSG00000197445, ENSG00000197536, ENSG00000197582, ENSG00000197912, ENSG00000197943, ENSG00000198106, ENSG00000198211, ENSG00000198948, ENSG00000199815, ENSG00000199831, ENSG00000200084, ENSG00000200895, ENSG00000200966, ENSG00000201308,
ENSG00000201533, ENSG00000201628, ENSG00000202360, ENSG00000203321, ENSG00000203414, ENSG00000203441, ENSG00000203497, ENSG00000203546, ENSG00000203706, ENSG00000203709, ENSG00000203761, ENSG00000203804, ENSG00000204003, ENSG00000204055, ENSG00000204060, ENSG00000204365, ENSG00000204685, ENSG00000204709, ENSG00000204787, ENSG00000204818, ENSG00000204860, ENSG00000204872, ENSG00000205312, ENSG00000205464, ENSG00000205534,
ENSG00000205622, ENSG00000205794, ENSG00000206120, ENSG00000206145, ENSG00000206417, ENSG00000206549, ENSG00000206828, ENSG00000211673, ENSG00000211676, ENSG00000212127, ENSG00000212978, ENSG00000213028, ENSG00000213076, ENSG00000213078, ENSG00000213160, ENSG00000213201, ENSG00000213204, ENSG00000213209, ENSG00000213228, ENSG00000213297, ENSG00000213344, ENSG00000213355, ENSG00000213400, ENSG00000213443, ENSG00000213486,
ENSG00000213560, ENSG00000213703, ENSG00000213735, ENSG00000213740, ENSG00000213888, ENSG00000213904, ENSG00000213981, ENSG00000213987, ENSG00000213999, ENSG00000214106, ENSG00000214111, ENSG00000214145, ENSG00000214189, ENSG00000214264, ENSG00000214265, ENSG00000214281, ENSG00000214289, ENSG00000214297, ENSG00000214330, ENSG00000214347, ENSG00000214369, ENSG00000214433, ENSG00000214439, ENSG00000214465, ENSG00000214533,
ENSG00000214549, ENSG00000214559, ENSG00000214560, ENSG00000214646, ENSG00000214772, ENSG00000214796, ENSG00000214826, ENSG00000214832, ENSG00000214890, ENSG00000214900, ENSG00000214999, ENSG00000215002, ENSG00000215006, ENSG00000215057, ENSG00000215067, ENSG00000215094, ENSG00000215105, ENSG00000215110, ENSG00000215146, ENSG00000215154, ENSG00000215158, ENSG00000215177, ENSG00000215223, ENSG00000215296, ENSG00000215297,
ENSG00000215367, ENSG00000215380, ENSG00000215440, ENSG00000215447, ENSG00000215448, ENSG00000215452, ENSG00000215464, ENSG00000215478, ENSG00000215546, ENSG00000215720, ENSG00000215790, ENSG00000215811, ENSG00000215838, ENSG00000215873, ENSG00000215878, ENSG00000215905, ENSG00000216324, ENSG00000216331, ENSG00000216378, ENSG00000216621, ENSG00000216753, ENSG00000216775, ENSG00000216966, ENSG00000217372, ENSG00000217495,
ENSG00000217643, ENSG00000217801, ENSG00000217862, ENSG00000217878, ENSG00000218018, ENSG00000218175, ENSG00000218180, ENSG00000218213, ENSG00000218313, ENSG00000218459, ENSG00000218586, ENSG00000218617, ENSG00000218732, ENSG00000219273, ENSG00000219298, ENSG00000219487, ENSG00000219532, ENSG00000219575, ENSG00000219747, ENSG00000219993, ENSG00000220157, ENSG00000220256, ENSG00000220347, ENSG00000220378, ENSG00000220412,
ENSG00000220660, ENSG00000220739, ENSG00000220745, ENSG00000220804, ENSG00000220871, ENSG00000221031, ENSG00000221990, ENSG00000222439, ENSG00000223282, ENSG00000223396, ENSG00000223398, ENSG00000223419, ENSG00000223428, ENSG00000223458, ENSG00000223473, ENSG00000223475, ENSG00000223478, ENSG00000223503, ENSG00000223508, ENSG00000223509, ENSG00000223546, ENSG00000223559, ENSG00000223575, ENSG00000223635, ENSG00000223653,
ENSG00000223714, ENSG00000223725, ENSG00000223734, ENSG00000223745, ENSG00000223768, ENSG00000223782, ENSG00000223791, ENSG00000223797, ENSG00000223799, ENSG00000223804, ENSG00000223813, ENSG00000223841, ENSG00000223910, ENSG00000223935, ENSG00000223948, ENSG00000224001, ENSG00000224032, ENSG00000224043, ENSG00000224063, ENSG00000224067, ENSG00000224086, ENSG00000224093, ENSG00000224128, ENSG00000224157, ENSG00000224167,
ENSG00000224187, ENSG00000224195, ENSG00000224220, ENSG00000224238, ENSG00000224260, ENSG00000224311, ENSG00000224318, ENSG00000224321, ENSG00000224322, ENSG00000224344, ENSG00000224358, ENSG00000224361, ENSG00000224366, ENSG00000224367, ENSG00000224410, ENSG00000224415, ENSG00000224418, ENSG00000224426, ENSG00000224441, ENSG00000224458, ENSG00000224459, ENSG00000224465, ENSG00000224467, ENSG00000224505, ENSG00000224547,
ENSG00000224565, ENSG00000224579, ENSG00000224614, ENSG00000224616, ENSG00000224629, ENSG00000224647, ENSG00000224669, ENSG00000224680, ENSG00000224786, ENSG00000224808, ENSG00000224856, ENSG00000224886, ENSG00000224888, ENSG00000224897, ENSG00000224944, ENSG00000224988, ENSG00000225028, ENSG00000225039, ENSG00000225046, ENSG00000225098, ENSG00000225138, ENSG00000225173, ENSG00000225185, ENSG00000225194, ENSG00000225205,
ENSG00000225216, ENSG00000225221, ENSG00000225259, ENSG00000225264, ENSG00000225302, ENSG00000225336, ENSG00000225365, ENSG00000225386, ENSG00000225398, ENSG00000225407, ENSG00000225422, ENSG00000225442, ENSG00000225446, ENSG00000225448, ENSG00000225506, ENSG00000225511, ENSG00000225513, ENSG00000225640, ENSG00000225642, ENSG00000225670, ENSG00000225673, ENSG00000225675, ENSG00000225710, ENSG00000225727, ENSG00000225742,
ENSG00000225746, ENSG00000225760, ENSG00000225762, ENSG00000225774, ENSG00000225779, ENSG00000225806, ENSG00000225807, ENSG00000225813, ENSG00000225850, ENSG00000225879, ENSG00000225880, ENSG00000225914, ENSG00000225938, ENSG00000225940, ENSG00000225969, ENSG00000225975, ENSG00000225978, ENSG00000225979, ENSG00000225981, ENSG00000226016, ENSG00000226041, ENSG00000226067, ENSG00000226068, ENSG00000226098, ENSG00000226188,
ENSG00000226200, ENSG00000226212, ENSG00000226239, ENSG00000226273, ENSG00000226284, ENSG00000226314, ENSG00000226330, ENSG00000226355, ENSG00000226386, ENSG00000226419, ENSG00000226435, ENSG00000226478, ENSG00000226510, ENSG00000226523, ENSG00000226535, ENSG00000226553, ENSG00000226570, ENSG00000226580, ENSG00000226604, ENSG00000226644, ENSG00000226659, ENSG00000226747, ENSG00000226755, ENSG00000226756, ENSG00000226779,
ENSG00000226803, ENSG00000226819, ENSG00000226822, ENSG00000226853, ENSG00000226856, ENSG00000226864, ENSG00000226900, ENSG00000226905, ENSG00000226912, ENSG00000226942, ENSG00000226944, ENSG00000226945, ENSG00000226954, ENSG00000226961, ENSG00000226965, ENSG00000226968, ENSG00000226972, ENSG00000227002, ENSG00000227014, ENSG00000227028, ENSG00000227036, ENSG00000227038, ENSG00000227110, ENSG00000227141, ENSG00000227175,
ENSG00000227176, ENSG00000227201, ENSG00000227203, ENSG00000227236, ENSG00000227271, ENSG00000227295, ENSG00000227370, ENSG00000227398, ENSG00000227438, ENSG00000227440, ENSG00000227482, ENSG00000227492, ENSG00000227497, ENSG00000227540, ENSG00000227543, ENSG00000227563, ENSG00000227589, ENSG00000227610, ENSG00000227644, ENSG00000227660, ENSG00000227671, ENSG00000227685, ENSG00000227702, ENSG00000227706, ENSG00000227722,
ENSG00000227755, ENSG00000227773, ENSG00000227775, ENSG00000227790, ENSG00000227799, ENSG00000227803, ENSG00000227813, ENSG00000227832, ENSG00000227873, ENSG00000227893, ENSG00000227907, ENSG00000227910, ENSG00000227925, ENSG00000227946, ENSG00000227959, ENSG00000228007, ENSG00000228015, ENSG00000228043, ENSG00000228044, ENSG00000228065, ENSG00000228082, ENSG00000228144, ENSG00000228146, ENSG00000228175, ENSG00000228201,
ENSG00000228225, ENSG00000228236, ENSG00000228242, ENSG00000228262, ENSG00000228265, ENSG00000228274, ENSG00000228275, ENSG00000228283, ENSG00000228288, ENSG00000228293, ENSG00000228322, ENSG00000228323, ENSG00000228327, ENSG00000228340, ENSG00000228350, ENSG00000228372, ENSG00000228393, ENSG00000228404, ENSG00000228430, ENSG00000228432, ENSG00000228450, ENSG00000228453, ENSG00000228477, ENSG00000228481, ENSG00000228485,
ENSG00000228499, ENSG00000228506, ENSG00000228512, ENSG00000228616, ENSG00000228624, ENSG00000228663, ENSG00000228667, ENSG00000228703, ENSG00000228709, ENSG00000228737, ENSG00000228750, ENSG00000228782, ENSG00000228791, ENSG00000228801, ENSG00000228814, ENSG00000228816, ENSG00000228835, ENSG00000228839, ENSG00000228903, ENSG00000228917, ENSG00000228918, ENSG00000228956, ENSG00000228957, ENSG00000228958, ENSG00000228960,
ENSG00000229048, ENSG00000229101, ENSG00000229107, ENSG00000229140, ENSG00000229143, ENSG00000229167, ENSG00000229204, ENSG00000229213, ENSG00000229241, ENSG00000229273, ENSG00000229291, ENSG00000229325, ENSG00000229334, ENSG00000229386, ENSG00000229388, ENSG00000229407, ENSG00000229421, ENSG00000229436, ENSG00000229473, ENSG00000229486, ENSG00000229497, ENSG00000229498, ENSG00000229539, ENSG00000229550, ENSG00000229567,
ENSG00000229582, ENSG00000229609, ENSG00000229666, ENSG00000229672, ENSG00000229715, ENSG00000229723, ENSG00000229751, ENSG00000229758, ENSG00000229766, ENSG00000229782, ENSG00000229816, ENSG00000229820, ENSG00000229857, ENSG00000229862, ENSG00000229927, ENSG00000229931, ENSG00000229944, ENSG00000229947, ENSG00000229948, ENSG00000229961, ENSG00000229970, ENSG00000229999, ENSG00000230021, ENSG00000230035, ENSG00000230053,
ENSG00000230084, ENSG00000230091, ENSG00000230121, ENSG00000230124, ENSG00000230138, ENSG00000230140, ENSG00000230155, ENSG00000230157, ENSG00000230161, ENSG00000230185, ENSG00000230191, ENSG00000230198, ENSG00000230216, ENSG00000230243, ENSG00000230258, ENSG00000230299, ENSG00000230310, ENSG00000230337, ENSG00000230385, ENSG00000230400, ENSG00000230415, ENSG00000230427, ENSG00000230438, ENSG00000230485, ENSG00000230500,
ENSG00000230515, ENSG00000230530, ENSG00000230555, ENSG00000230570, ENSG00000230604, ENSG00000230612, ENSG00000230630, ENSG00000230641, ENSG00000230647, ENSG00000230658, ENSG00000230695, ENSG00000230710, ENSG00000230731, ENSG00000230820, ENSG00000230821, ENSG00000230834, ENSG00000230840, ENSG00000230865, ENSG00000230866, ENSG00000230899, ENSG00000230910, ENSG00000230914, ENSG00000230952, ENSG00000230955, ENSG00000230992,
ENSG00000231005, ENSG00000231034, ENSG00000231072, ENSG00000231082, ENSG00000231100, ENSG00000231120, ENSG00000231154, ENSG00000231160, ENSG00000231170, ENSG00000231188, ENSG00000231196, ENSG00000231207, ENSG00000231210, ENSG00000231234, ENSG00000231264, ENSG00000231276, ENSG00000231292, ENSG00000231294, ENSG00000231304, ENSG00000231369, ENSG00000231376, ENSG00000231395, ENSG00000231397, ENSG00000231424, ENSG00000231441,
ENSG00000231467, ENSG00000231470, ENSG00000231471, ENSG00000231525, ENSG00000231547, ENSG00000231584, ENSG00000231622, ENSG00000231675, ENSG00000231703, ENSG00000231711, ENSG00000231747, ENSG00000231770, ENSG00000231793, ENSG00000231808, ENSG00000231840, ENSG00000231856, ENSG00000231881, ENSG00000231916, ENSG00000231920, ENSG00000231956, ENSG00000231978, ENSG00000231991, ENSG00000232015, ENSG00000232022, ENSG00000232057,
ENSG00000232063, ENSG00000232065, ENSG00000232081, ENSG00000232096, ENSG00000232098, ENSG00000232104, ENSG00000232118, ENSG00000232196, ENSG00000232202, ENSG00000232212, ENSG00000232259, ENSG00000232273, ENSG00000232298, ENSG00000232305, ENSG00000232350, ENSG00000232352, ENSG00000232369, ENSG00000232370, ENSG00000232412, ENSG00000232445, ENSG00000232454, ENSG00000232457, ENSG00000232480, ENSG00000232489, ENSG00000232504,
ENSG00000232603, ENSG00000232605, ENSG00000232624, ENSG00000232633, ENSG00000232654, ENSG00000232675, ENSG00000232725, ENSG00000232739, ENSG00000232756, ENSG00000232807, ENSG00000232874, ENSG00000232896, ENSG00000232909, ENSG00000232912, ENSG00000232916, ENSG00000232925, ENSG00000232947, ENSG00000232983, ENSG00000233008, ENSG00000233033, ENSG00000233058, ENSG00000233073, ENSG00000233098, ENSG00000233099, ENSG00000233108,
ENSG00000233109, ENSG00000233170, ENSG00000233203, ENSG00000233225, ENSG00000233236, ENSG00000233246, ENSG00000233255, ENSG00000233275, ENSG00000233313, ENSG00000233352, ENSG00000233396, ENSG00000233438, ENSG00000233440, ENSG00000233483, ENSG00000233487, ENSG00000233492, ENSG00000233509, ENSG00000233514, ENSG00000233528, ENSG00000233529, ENSG00000233545, ENSG00000233547, ENSG00000233576, ENSG00000233609, ENSG00000233639,
ENSG00000233644, ENSG00000233672, ENSG00000233695, ENSG00000233720, ENSG00000233723, ENSG00000233727, ENSG00000233730, ENSG00000233751, ENSG00000233766, ENSG00000233780, ENSG00000233797, ENSG00000233806, ENSG00000233821, ENSG00000233825, ENSG00000233836, ENSG00000233868, ENSG00000233871, ENSG00000233876, ENSG00000233877, ENSG00000233902, ENSG00000233928, ENSG00000233937, ENSG00000233975, ENSG00000233979, ENSG00000233996,
ENSG00000234062, ENSG00000234076, ENSG00000234087, ENSG00000234122, ENSG00000234142, ENSG00000234174, ENSG00000234193, ENSG00000234233, ENSG00000234261, ENSG00000234281, ENSG00000234323, ENSG00000234332, ENSG00000234336, ENSG00000234350, ENSG00000234353, ENSG00000234356, ENSG00000234379, ENSG00000234393, ENSG00000234457, ENSG00000234494, ENSG00000234509, ENSG00000234521, ENSG00000234535, ENSG00000234556, ENSG00000234567,
ENSG00000234571, ENSG00000234607, ENSG00000234636, ENSG00000234678, ENSG00000234685, ENSG00000234688, ENSG00000234690, ENSG00000234692, ENSG00000234695, ENSG00000234699, ENSG00000234703, ENSG00000234721, ENSG00000234771, ENSG00000234782, ENSG00000234784, ENSG00000234800, ENSG00000234811, ENSG00000234832, ENSG00000234922, ENSG00000234925, ENSG00000234928, ENSG00000235008, ENSG00000235010, ENSG00000235013, ENSG00000235021,
ENSG00000235035, ENSG00000235036, ENSG00000235042, ENSG00000235058, ENSG00000235060, ENSG00000235079, ENSG00000235084, ENSG00000235121, ENSG00000235151, ENSG00000235159, ENSG00000235189, ENSG00000235200, ENSG00000235214, ENSG00000235218, ENSG00000235237, ENSG00000235280, ENSG00000235289, ENSG00000235354, ENSG00000235415, ENSG00000235449, ENSG00000235494, ENSG00000235497, ENSG00000235501, ENSG00000235513, ENSG00000235549,
ENSG00000235571, ENSG00000235586, ENSG00000235647, ENSG00000235790, ENSG00000235857, ENSG00000235859, ENSG00000235888, ENSG00000235901, ENSG00000235910, ENSG00000235911, ENSG00000235924, ENSG00000235943, ENSG00000235944, ENSG00000235945, ENSG00000235988, ENSG00000236008, ENSG00000236015, ENSG00000236021, ENSG00000236054, ENSG00000236085, ENSG00000236105, ENSG00000236118, ENSG00000236153, ENSG00000236168, ENSG00000236172,
ENSG00000236180, ENSG00000236200, ENSG00000236208, ENSG00000236216, ENSG00000236244, ENSG00000236255, ENSG00000236269, ENSG00000236307, ENSG00000236333, ENSG00000236347, ENSG00000236349, ENSG00000236352, ENSG00000236354, ENSG00000236445, ENSG00000236456, ENSG00000236480, ENSG00000236514, ENSG00000236519, ENSG00000236527, ENSG00000236540, ENSG00000236555, ENSG00000236617, ENSG00000236643, ENSG00000236677, ENSG00000236751,
ENSG00000236811, ENSG00000236816, ENSG00000236818, ENSG00000236848, ENSG00000236907, ENSG00000236953, ENSG00000237004, ENSG00000237021, ENSG00000237027, ENSG00000237054, ENSG00000237074, ENSG00000237092, ENSG00000237118, ENSG00000237126, ENSG00000237137, ENSG00000237138, ENSG00000237139, ENSG00000237265, ENSG00000237276, ENSG00000237298, ENSG00000237301, ENSG00000237317, ENSG00000237352, ENSG00000237419, ENSG00000237436,
ENSG00000237438, ENSG00000237451, ENSG00000237499, ENSG00000237517, ENSG00000237525, ENSG00000237530, ENSG00000237557, ENSG00000237601, ENSG00000237620, ENSG00000237637, ENSG00000237643, ENSG00000237663, ENSG00000237753, ENSG00000237786, ENSG00000237854, ENSG00000237864, ENSG00000237879, ENSG00000237945, ENSG00000237947, ENSG00000237955, ENSG00000237978, ENSG00000237980, ENSG00000238018, ENSG00000238021, ENSG00000238045,
ENSG00000238058, ENSG00000238123, ENSG00000238132, ENSG00000238139, ENSG00000238143, ENSG00000238166, ENSG00000238220, ENSG00000238221, ENSG00000238224, ENSG00000238287, ENSG00000238290, ENSG00000238344, ENSG00000238755, ENSG00000239265, ENSG00000239408, ENSG00000239445, ENSG00000239500, ENSG00000239523, ENSG00000239556, ENSG00000239569, ENSG00000239793, ENSG00000239828, ENSG00000239881, ENSG00000239899, ENSG00000239911,
ENSG00000239919, ENSG00000239944, ENSG00000239969, ENSG00000239985, ENSG00000239995, ENSG00000240006, ENSG00000240050, ENSG00000240063, ENSG00000240122, ENSG00000240132, ENSG00000240163, ENSG00000240291, ENSG00000240328, ENSG00000240416, ENSG00000240429, ENSG00000240477, ENSG00000240524, ENSG00000240666, ENSG00000240695, ENSG00000240704, ENSG00000240790, ENSG00000240875, ENSG00000240934, ENSG00000241146, ENSG00000241228,
ENSG00000241318, ENSG00000241350, ENSG00000241411, ENSG00000241438, ENSG00000241456, ENSG00000241621, ENSG00000241690, ENSG00000241721, ENSG00000241754, ENSG00000241907, ENSG00000241947, ENSG00000241990, ENSG00000242073, ENSG00000242162, ENSG00000242195, ENSG00000242198, ENSG00000242242, ENSG00000242272, ENSG00000242285, ENSG00000242308, ENSG00000242337, ENSG00000242358, ENSG00000242440, ENSG00000242444, ENSG00000242552,
ENSG00000242598, ENSG00000242602, ENSG00000242686, ENSG00000242759, ENSG00000242797, ENSG00000242849, ENSG00000243022, ENSG00000243024, ENSG00000243193, ENSG00000243256, ENSG00000243287, ENSG00000243347, ENSG00000243385, ENSG00000243479, ENSG00000243491, ENSG00000243501, ENSG00000243766, ENSG00000243802, ENSG00000243832, ENSG00000243915, ENSG00000243993, ENSG00000243995, ENSG00000244036, ENSG00000244039, ENSG00000244061,
ENSG00000244086, ENSG00000244119, ENSG00000244153, ENSG00000244239, ENSG00000244255, ENSG00000244265, ENSG00000244286, ENSG00000244300, ENSG00000244301, ENSG00000244479, ENSG00000244513, ENSG00000244541, ENSG00000244560, ENSG00000244561, ENSG00000244573, ENSG00000244619, ENSG00000244627, ENSG00000244649, ENSG00000244653, ENSG00000244676, ENSG00000244682, ENSG00000244879, ENSG00000245059, ENSG00000245112, ENSG00000245261,
ENSG00000245281, ENSG00000245322, ENSG00000245330, ENSG00000245468, ENSG00000245526, ENSG00000245552, ENSG00000245694, ENSG00000245750, ENSG00000245768, ENSG00000245904, ENSG00000245910, ENSG00000245958, ENSG00000246095, ENSG00000246250, ENSG00000246263, ENSG00000246323, ENSG00000246334, ENSG00000246451, ENSG00000246560, ENSG00000246575, ENSG00000246596, ENSG00000246627, ENSG00000246877, ENSG00000246889, ENSG00000246898,
ENSG00000246982, ENSG00000247199, ENSG00000247317, ENSG00000247324, ENSG00000247373, ENSG00000247570, ENSG00000247699, ENSG00000247735, ENSG00000248050, ENSG00000248092, ENSG00000248101, ENSG00000248121, ENSG00000248161, ENSG00000248227, ENSG00000248235, ENSG00000248238, ENSG00000248275, ENSG00000248278, ENSG00000248334, ENSG00000248337, ENSG00000248406, ENSG00000248422, ENSG00000248423, ENSG00000248444, ENSG00000248503,
ENSG00000248511, ENSG00000248552, ENSG00000248571, ENSG00000248577, ENSG00000248587, ENSG00000248626, ENSG00000248668, ENSG00000248693, ENSG00000248716, ENSG00000248717, ENSG00000248740, ENSG00000248807, ENSG00000248821, ENSG00000248861, ENSG00000248884, ENSG00000248903, ENSG00000248925, ENSG00000248949, ENSG00000248993, ENSG00000248996, ENSG00000249069, ENSG00000249085, ENSG00000249096, ENSG00000249112, ENSG00000249116,
ENSG00000249141, ENSG00000249189, ENSG00000249209, ENSG00000249216, ENSG00000249240, ENSG00000249249, ENSG00000249257, ENSG00000249262, ENSG00000249271, ENSG00000249290, ENSG00000249307, ENSG00000249330, ENSG00000249333, ENSG00000249345, ENSG00000249372, ENSG00000249378, ENSG00000249406, ENSG00000249421, ENSG00000249494, ENSG00000249519, ENSG00000249522, ENSG00000249540, ENSG00000249572, ENSG00000249590, ENSG00000249599,
ENSG00000249650, ENSG00000249669, ENSG00000249673, ENSG00000249679, ENSG00000249738, ENSG00000249740, ENSG00000249743, ENSG00000249773, ENSG00000249846, ENSG00000249887, ENSG00000249898, ENSG00000249930, ENSG00000249967, ENSG00000249996, ENSG00000250016, ENSG00000250061, ENSG00000250115, ENSG00000250129, ENSG00000250159, ENSG00000250222, ENSG00000250244, ENSG00000250272, ENSG00000250299, ENSG00000250343, ENSG00000250362,
ENSG00000250387, ENSG00000250400, ENSG00000250448, ENSG00000250496, ENSG00000250508, ENSG00000250517, ENSG00000250519, ENSG00000250522, ENSG00000250573, ENSG00000250600, ENSG00000250622, ENSG00000250634, ENSG00000250644, ENSG00000250645, ENSG00000250666, ENSG00000250677, ENSG00000250684, ENSG00000250705, ENSG00000250762, ENSG00000250770, ENSG00000250850, ENSG00000250890, ENSG00000250900, ENSG00000250914, ENSG00000250938,
ENSG00000250956, ENSG00000250979, ENSG00000250999, ENSG00000251003, ENSG00000251015, ENSG00000251038, ENSG00000251079, ENSG00000251108, ENSG00000251131, ENSG00000251151, ENSG00000251161, ENSG00000251204, ENSG00000251209, ENSG00000251279, ENSG00000251284, ENSG00000251298, ENSG00000251301, ENSG00000251357, ENSG00000251396, ENSG00000251437, ENSG00000251439, ENSG00000251445, ENSG00000251461, ENSG00000251483, ENSG00000251508,
ENSG00000251516, ENSG00000251535, ENSG00000251537, ENSG00000251550, ENSG00000251569, ENSG00000251572, ENSG00000251586, ENSG00000251604, ENSG00000251670, ENSG00000251675, ENSG00000251680, ENSG00000251775, ENSG00000252139, ENSG00000252200, ENSG00000252211, ENSG00000252410, ENSG00000252580, ENSG00000252787, ENSG00000252839, ENSG00000253049, ENSG00000253079, ENSG00000253086, ENSG00000253111, ENSG00000253120, ENSG00000253125,
ENSG00000253133, ENSG00000253172, ENSG00000253173, ENSG00000253196, ENSG00000253234, ENSG00000253257, ENSG00000253258, ENSG00000253266, ENSG00000253290, ENSG00000253320, ENSG00000253330, ENSG00000253348, ENSG00000253377, ENSG00000253379, ENSG00000253383, ENSG00000253390, ENSG00000253394, ENSG00000253395, ENSG00000253438, ENSG00000253455, ENSG00000253468, ENSG00000253477, ENSG00000253480, ENSG00000253483, ENSG00000253528,
ENSG00000253535, ENSG00000253536, ENSG00000253549, ENSG00000253552, ENSG00000253553, ENSG00000253567, ENSG00000253582, ENSG00000253603, ENSG00000253618, ENSG00000253623, ENSG00000253633, ENSG00000253653, ENSG00000253669, ENSG00000253688, ENSG00000253695, ENSG00000253702, ENSG00000253720, ENSG00000253771, ENSG00000253819, ENSG00000253852, ENSG00000253865, ENSG00000253882, ENSG00000253889, ENSG00000253893, ENSG00000253897,
ENSG00000253907, ENSG00000253912, ENSG00000253915, ENSG00000253917, ENSG00000253959, ENSG00000253963, ENSG00000253981, ENSG00000254010, ENSG00000254027, ENSG00000254067, ENSG00000254091, ENSG00000254103, ENSG00000254119, ENSG00000254124, ENSG00000254140, ENSG00000254192, ENSG00000254262, ENSG00000254271, ENSG00000254275, ENSG00000254286, ENSG00000254308, ENSG00000254333, ENSG00000254348, ENSG00000254363, ENSG00000254406,
ENSG00000254427, ENSG00000254453, ENSG00000254481, ENSG00000254483, ENSG00000254518, ENSG00000254536, ENSG00000254553, ENSG00000254554, ENSG00000254590, ENSG00000254610, ENSG00000254635, ENSG00000254678, ENSG00000254692, ENSG00000254699, ENSG00000254732, ENSG00000254762, ENSG00000254779, ENSG00000254780, ENSG00000254786, ENSG00000254791, ENSG00000254829, ENSG00000254842, ENSG00000254854, ENSG00000254860, ENSG00000254879,
ENSG00000254917, ENSG00000254929, ENSG00000254973, ENSG00000254979, ENSG00000255007, ENSG00000255045, ENSG00000255050, ENSG00000255054, ENSG00000255085, ENSG00000255104, ENSG00000255121, ENSG00000255122, ENSG00000255136, ENSG00000255139, ENSG00000255144, ENSG00000255145, ENSG00000255159, ENSG00000255198, ENSG00000255234, ENSG00000255236, ENSG00000255254, ENSG00000255267, ENSG00000255270, ENSG00000255292, ENSG00000255308,
ENSG00000255326, ENSG00000255339, ENSG00000255400, ENSG00000255427, ENSG00000255432, ENSG00000255439, ENSG00000255471, ENSG00000255507, ENSG00000255508, ENSG00000255513, ENSG00000255517, ENSG00000255568, ENSG00000255606, ENSG00000255642, ENSG00000255663, ENSG00000255710, ENSG00000255730, ENSG00000255776, ENSG00000255790, ENSG00000255835, ENSG00000255864, ENSG00000255872, ENSG00000255883, ENSG00000255910, ENSG00000255921,
ENSG00000255966, ENSG00000255968, ENSG00000255992, ENSG00000256004, ENSG00000256007, ENSG00000256028, ENSG00000256030, ENSG00000256073, ENSG00000256077, ENSG00000256083, ENSG00000256100, ENSG00000256125, ENSG00000256128, ENSG00000256164, ENSG00000256167, ENSG00000256196, ENSG00000256206, ENSG00000256248, ENSG00000256276, ENSG00000256377, ENSG00000256407, ENSG00000256420, ENSG00000256448, ENSG00000256464, ENSG00000256500,
ENSG00000256514, ENSG00000256566, ENSG00000256589, ENSG00000256591, ENSG00000256594, ENSG00000256632, ENSG00000256637, ENSG00000256646, ENSG00000256681, ENSG00000256708, ENSG00000256720, ENSG00000256742, ENSG00000256825, ENSG00000256826, ENSG00000256861, ENSG00000256917, ENSG00000256925, ENSG00000256948, ENSG00000256950, ENSG00000256966, ENSG00000256982, ENSG00000257052, ENSG00000257065, ENSG00000257129, ENSG00000257135,
ENSG00000257139, ENSG00000257155, ENSG00000257221, ENSG00000257228, ENSG00000257230, ENSG00000257252, ENSG00000257288, ENSG00000257302, ENSG00000257303, ENSG00000257327, ENSG00000257345, ENSG00000257355, ENSG00000257379, ENSG00000257389, ENSG00000257390, ENSG00000257433, ENSG00000257488, ENSG00000257489, ENSG00000257512, ENSG00000257545, ENSG00000257570, ENSG00000257622, ENSG00000257624, ENSG00000257680, ENSG00000257687,
ENSG00000257767, ENSG00000257800, ENSG00000257802, ENSG00000257808, ENSG00000257818, ENSG00000257820, ENSG00000257830, ENSG00000257839, ENSG00000257905, ENSG00000257920, ENSG00000257921, ENSG00000257924, ENSG00000257953, ENSG00000258011, ENSG00000258017, ENSG00000258038, ENSG00000258048, ENSG00000258051, ENSG00000258072, ENSG00000258074, ENSG00000258082, ENSG00000258086, ENSG00000258101, ENSG00000258104, ENSG00000258125,
ENSG00000258168, ENSG00000258186, ENSG00000258253, ENSG00000258256, ENSG00000258285, ENSG00000258290, ENSG00000258311, ENSG00000258325, ENSG00000258376, ENSG00000258380, ENSG00000258384, ENSG00000258404, ENSG00000258411, ENSG00000258425, ENSG00000258446, ENSG00000258457, ENSG00000258462, ENSG00000258465, ENSG00000258503, ENSG00000258529, ENSG00000258531, ENSG00000258539, ENSG00000258568, ENSG00000258569, ENSG00000258570
